Organism: Homo sapiens
Source: miEAA, NPInter mature

microRNAs (2):
- hsa-miR-489-3p
- hsa-miR-218-1-3p

microRNA set: NONHSAG049788
